# DOT1L

Organism: Homo sapiens
Source: miEAA, NPInter mature

microRNAs (22):
- hsa-miR-106b-3p
- hsa-miR-1200
- hsa-miR-1203
- hsa-miR-1231
- hsa-miR-1248
- hsa-miR-1251-5p
- hsa-miR-149-3p
- hsa-miR-23b-3p
- hsa-miR-28-3p
- hsa-miR-29a-3p
- hsa-miR-29b-2-5p
- hsa-miR-29c-3p
- hsa-miR-3139
- hsa-miR-3176
- hsa-miR-3184-3p
- hsa-miR-370-3p
- hsa-miR-466
- hsa-miR-486-3p
- hsa-miR-503-5p
- hsa-miR-521
- hsa-miR-665
- hsa-miR-708-3p
